Organism: Homo sapiens
Source: Enrichr library Virus-Host PPI P-HIPSTer 2020
Set type: human proteins that interact, or are predicted to interact, with a virus or viral protein
Resource: http://phipster.org/

Genes (16):
CTNNB1, STAT1, STAT3, ATM, TERF2, TK1, SRC, MDM2, VCAM1, CD8A, TERF1, NPM1, VCP, GRB2, ELAVL1, TAP2

Set: Human papillomavirus type 67 E1
